QKI (Homo sapiens): relations recorded in MSigDB transcription factor motif sets

QKI has its expression controlled by FOXO4; IRF1; NR3C1; SRY.